# Meckel syndrome 3

Organism: Rattus norvegicus
Source: Rat Genome Database disease ontology annotations
Evidence codes: IAGP association of genotype and phenotype; ISO sequence orthology

A Meckel syndrome that has material basis in an autosomal recessive mutation of the TMEM67 gene on chromosome 8q22.1.

Genes annotated directly (2):
- Tmem67 (transmembrane protein 67): IAGP PMID:16415887; ISO from CTD; ISO from OMIM; 8 more
- Tmem67<wpk>: IAGP PMID:16415887

Identifier: DOID:0070117
Synonyms: Meckel-Gruber Syndrome, Type 3; Meckel syndrome type 3; MKS3
Parent terms: is a Meckel syndrome; is a polycystic kidney disease; is a Encephalocele; is a Ciliary Motility Disorders
